Organism: Homo sapiens
Source: miEAA, GO Annotations indirect mature

microRNAs (123):
- hsa-let-7a-5p
- hsa-let-7c-3p
- hsa-miR-101-3p
- hsa-miR-122-3p
- hsa-miR-1234-3p
- hsa-miR-124-3p
- hsa-miR-125b-5p
- hsa-miR-1292-3p
- hsa-miR-1304-5p
- hsa-miR-134-3p
- hsa-miR-1827
- hsa-miR-186-5p
- hsa-miR-1910-3p
- hsa-miR-1914-3p
- hsa-miR-193b-3p
- hsa-miR-203a-5p
- hsa-miR-20b-3p
- hsa-miR-218-5p
- hsa-miR-219a-5p
- hsa-miR-224-3p
- hsa-miR-2467-3p
- hsa-miR-2861
- hsa-miR-3136-3p
- hsa-miR-3174
- hsa-miR-3177-5p
- hsa-miR-3184-5p
- hsa-miR-335-3p
- hsa-miR-34a-5p
- hsa-miR-34b-3p
- hsa-miR-34c-5p
- hsa-miR-3612
- hsa-miR-3613-3p
- hsa-miR-3614-5p
- hsa-miR-371a-5p
- hsa-miR-371b-5p
- hsa-miR-372-5p
- hsa-miR-373-5p
- hsa-miR-3929
- hsa-miR-423-3p
- hsa-miR-423-5p
- hsa-miR-4257
- hsa-miR-4265
- hsa-miR-4271
- hsa-miR-4278
- hsa-miR-4282
- hsa-miR-4296
- hsa-miR-4302
- hsa-miR-4322
- hsa-miR-4428
- hsa-miR-4445-5p
- hsa-miR-4477a
- hsa-miR-4478
- hsa-miR-449a
- hsa-miR-449b-5p
- hsa-miR-4533
- hsa-miR-4537
- hsa-miR-4641
- hsa-miR-4649-3p
- hsa-miR-4662a-3p
- hsa-miR-4695-5p
- hsa-miR-4716-3p
- hsa-miR-4722-5p
- hsa-miR-4725-3p
- hsa-miR-4726-3p
- hsa-miR-4747-5p
- hsa-miR-4763-5p
- hsa-miR-4768-3p
- hsa-miR-4778-5p
- hsa-miR-4782-3p
- hsa-miR-485-5p
- hsa-miR-486-3p
- hsa-miR-508-3p
- hsa-miR-5192
- hsa-miR-5194
- hsa-miR-5196-5p
- hsa-miR-522-3p
- hsa-miR-548a-3p
- hsa-miR-548ar-3p
- hsa-miR-548az-3p
- hsa-miR-548c-3p
- hsa-miR-548e-3p
- hsa-miR-548f-3p
- hsa-miR-548g-3p
- hsa-miR-550b-3p
- hsa-miR-5696
- hsa-miR-579-3p
- hsa-miR-582-5p
- hsa-miR-615-3p
- hsa-miR-616-5p
- hsa-miR-625-5p
- hsa-miR-627-5p
- hsa-miR-636
- hsa-miR-6499-3p
- hsa-miR-650
- hsa-miR-6500-3p
- hsa-miR-6511a-5p
- hsa-miR-655-5p
- hsa-miR-664b-3p
- hsa-miR-665
- hsa-miR-6732-5p
- hsa-miR-6734-5p
- hsa-miR-6735-3p
- hsa-miR-6738-5p
- hsa-miR-6746-5p
- hsa-miR-6766-3p
- hsa-miR-6771-5p
- hsa-miR-6780b-5p
- hsa-miR-6794-5p
- hsa-miR-6805-5p
- hsa-miR-6808-5p
- hsa-miR-6840-3p
- hsa-miR-6884-5p
- hsa-miR-6893-5p
- hsa-miR-7107-5p
- hsa-miR-7114-5p
- hsa-miR-7155-3p
- hsa-miR-7160-5p
- hsa-miR-8081
- hsa-miR-921
- hsa-miR-924
- hsa-miR-92a-3p
- hsa-miR-937-5p
- hsa-miR-940

microRNA set: glycine hydroxymethyltransferase activity (GO:0004372)
